Organism: Candidozyma auris
Source: Gene Ontology annotations
Aspect: molecular function
Evidence codes: IEA electronic annotation

Genes annotated directly (1):
- B9J08_004437: enables, IEA

GO term: fatty acid elongase activity
Catalysis of the reaction: a very-long-chain acyl-CoA + H+ + malonyl-CoA = a very-long-chain 3-oxoacyl-CoA + CO2 + CoA. This reaction is the first (condensation) step of the four-step fatty acid elongation cycle in the endoplasmic reticulum that extends fatty acids of C-16 or longer with an additional 2-C unit.
Identifier: GO:0009922
Synonyms: elongation of very long chain fatty acids activity; ELOVL; very-long-chain 3-ketoacyl-CoA synthase; very-long-chain 3-oxoacyl-CoA synthase; very-long-chain beta-ketoacyl-CoA synthase
Parent terms: is a acyltransferase activity, transferring groups other than amino-acyl groups
